Organism: Homo sapiens
Source: Rat Genome Database disease ontology annotations
Further genes annotated only to more specific terms: 302
Evidence codes: ISS sequence or structural similarity

Genes annotated directly (1):
- IDH2 (isocitrate dehydrogenase (NADP(+)) 2): ISS from MouseDO

Disease: bone remodeling disease
A bone disease that results in formation or resorption abnormalities located in bone.
Identifier: DOID:0080005
Parent terms: is a bone disease
Child terms with annotated genes: kyphomelic dysplasia (1); bone resorption disease (205); fibrous dysplasia (1); osteomalacia (5); rickets (30); hyperostosis (46); osteosclerosis (51); Bent Bone Dysplasia Syndrome (3)
